# anterior olfactory area, ventral part

Organism: Mus musculus (genes given as human orthologs)
Source: Harmonizome dataset Allen Brain Atlas Adult Mouse Brain Tissue Gene Expression Profiles
Set type: tissue
Association: gene-tissue associations by differential expression of gene across tissues
Measurement: gene expression by in situ hybridization

High expression (443):
NDST4, PDE6B, SH3TC1, SLITRK4, B3GAT1, TENM4, ATXN1, HES1, GRIA3, VSTM2B, CRTAC1, SLC60A1, LIPT1, GPR65, COMMD1, SLC25A21, INHBA, PDGFC, RAPGEF6, CDC42SE1, CDH16, PDE4A, NMT2, NEU2, ROBO2,
GKN1, TMEM181, PTN, XKR4, TMTC3, CYCS, C1QTNF4, OR1Q1, HOMER2, TRIM55, MAP3K10, FOSL2, WNT7B, IPO13, NECTIN1, BCL11A, COX15, TRIM42, ISM1, PTP4A1, LRATD1, PLIN1, HNRNPR, CDK18, NAV1,
ATP1B1, TEX35, DCX, IL5, GNG4, ZMYND11, NTRK2, PCSK5, GCNT1, CPNE8, RASA2, PPM1E, NXPE4, GMPR, CCDC73, ASXL3, MAS1, VAMP2, ANGPTL4, ACTL6A, FBLN2, MCM3AP, DPP4, DLGAP4, TCF15,
SLC9A9, FJX1, RTN4, CRISP1, YBX1, ATP10B, NAB1, SRR, OXTR, NEGR1, ACOT4, NPFFR2, BRK1, VIPR2, METTL5, CAP1, CACNA1D, MKRN2OS, LRRC63, SALL1, KANK3, LGR6, TSN, GFER, C1orf162,
MMP7, ZBED5, TXNDC17, FILIP1L, CCDC80, TFPI2, FGF4, PTGES, SNTG2, PALM3, KLHL14, ADGRB1, OR1I1, SNAPC2, GALNTL6, CIMAP1C, FOXRED2, PBX3, STRA13, FGF8, EOMES, GTPBP2, ALDH3A1, ARHGEF7, GAPDH,
UBR3, MMP21, FAM3C, FAM163B, CCDC122, NPHP1, UBA7, CCL5, OCEL1, EMP1, ADAMTS18, CNIH2, AZIN1, SERPINA5, GASK1B, IL5RA, MAP3K1, HIVEP3, GSE1, NCOR1, OCIAD2, GP1BA, INCA1, AMBP, CDHR1,
NFIA, DNAJB9, ARL13A, CLEC7A, LYPD5, SP8, RAPSN, MAGI2, COL6A1, BRINP2, SRGAP3, NMB, PLEKHA2, CNTLN, PNRC1, PPP1R3C, KCNB2, ABCC12, ZFR, LDLRAD4, GARIN5B, CDCA8, PPFIBP1, STK40, PFKL,
PLPPR5, REC114, GAREM1, EFNA4, CIC, ZSCAN12, GRIN1, MS4A3, CNGA1, CAPG, PDSS2, IRF4, LMCD1, KRT15, DLGAP2, GALNT4, IRAG2, RAD17, LUC7L3, TCHHL1, GSTM1, CIDEA, ZFP90, PRSS23, SLA,
UBN1, YWHAE, PIK3C2A, FBXO34, KIF26A, PRKCA, SPATA16, EMID1, XPNPEP1, ME3, POLD3, MS4A13, TSLIG3B, TOP1, ENDOU, TBC1D21, CCDC57, CAMK2D, RASAL2, UBE2K, SOX4, SPATA13, LYZL1, NDNF, PRG3,
LAS1L, CLIC1, SORCS2, RIMS4, GADD45G, VCL, DPYS, OR10A2, PKP4, HCN3, TATDN3, ZBTB40, CRMP1, MN1, NR0B2, OR10C1, TBPL1, CDH10, SSUH2, PRR15L, GPR142, H2AC25, IL18, RAB3GAP2, ITGAV,
LAMA3, PTP4A3, ARK2C, SLC17A5, PLP2, USP21, SLC12A1, SPATA22, YES1, TOP2B, ACP7, MAP6D1, TBX2, TIPE1, SEBOX, PCK1, PRIM1, PCDHA13, FIGLA, DPF1, IL1RN, CCDC9B, NUP107, BUB1B, PCP4,
GPAT2, MEIS2, PAN3, OR1L6, SLC30A10, CDK17, SIM2, PSMA8, CSN3, POLB, SHC4, GPRC5A, AFG2A, ZNF513, OR10W1, SUPT6H, NTNG2, RAD51C, PROKR2, GRIK3, MS4A2, LARGE2, STMN1, SIPA1L1, GKN2,
TPP2, GNAI1, ZNF839, BRWD3, SLC13A2, CINP, NHP2, ADAM20, GRB2, BTRC, C11orf96, TMEM40, CXXC1, DPY19L1, ARPC3, TRIM40, EPN2, PEX11G, FBXO22, FGF12, CASK, RBM17, EYA3, PRRC2B, ST3GAL1,
FBXL6, SLC22A14, COQ10B, FBXO48, PNPLA1, PCBP3, PRKCG, IGSF21, GBP2, ZSCAN5B, OR10S1, FOS, PDE4DIP, SIGLEC1, TNPO1, CEP89, SNUPN, DERL3, FILIP1, TRAT1, RBM7, CACNA2D1, AGBL3, NRROS, SIRPB1,
MED13L, GABRR1, NDRG3, TRPM5, HK3, CDIN1, DDN, CTSE, PRSS12, DACT1, KNG1, PUM1, MTMR6, INTS10, CDK11A, NLRP3, DSCAML1, FOSB, LRIT1, PPP1R21, CSGALNACT1, ABR, SLFNL1, CS, TXN2,
GNPDA2, GUF1, HOXC8, MATN2, ST8SIA5, NASP, DGKZ, PPP1R26, TSC2, SMARCAD1, TPR, GTF2H1, CHST9, PIERCE1, METTL23, PTGR1, MXD1, OTOP2, PAK6, RCVRN, PSTPIP1, WNT5B, ASB12, C4orf17, INSYN1,
CCN1, XPC, HNMT, FCHO1, ZKSCAN5, KDM5B, EIF4A1, FAT3, SPNS3, TTPAL, TEAD4, CCN3, PTPRG, TRA2A, NEK8, AQP11, CORT, ZNF503, HOXA10, COMMD3-BMI1, PER1, OR1B1, IRF2BPL, ANKRD1, SEMA4B,
BRME1, SYNPR, MED22, POLK, TRIM6, EPPIN, ZBTB26, NDST3, SNCA, SNX18, RAB44, FCN1, IL34, OPCML, CACNG8, ACOT1, GZMA, DDR2

Low expression (651):
IGFALS, IL9R, GGCT, FBXW8, UCP3, RGCC, LYSET, TMEM258, PIWIL4, LGALS2, IFT70B, R3HDML, CLDN14, STYK1, SLC1A6, CCBE1, IL12A, ITPRID1, IQCF5, NXT2, COP1, STARD10, A1BG, BDH2, TAS1R1,
GGACT, TMEM208, ZHX3, KIZ, ECI2, POLR1C, FLNB, ZNF605, CYP4A22, ECI1, ZNHIT6, HDHD3, M6PR, SMG6, SPINK8, AGTR2, SLC24A1, CSTB, PRODH2, TCAIM, NRN1L, OFD1, FNTB, CD55, ATMIN,
PHAF1, SPATA4, RPL27, FOLR1, FAM149A, OTX2, CFAP157, TMED1, DPPA5, JAG1, TRIM71, TXNDC8, NUPR2, WDR54, FGGY, PCNX3, VPS51, SLITRK6, P2RX7, FGFBP3, LIPT2, TMEM43, MAB21L1, TMPRSS11E, NAF1,
ETFRF1, ARAP1, PDCD2, PCP2, GSDMD, OVGP1, FGF20, MYL2, CSGALNACT2, TRMT10B, STK17B, GHSR, INO80D, NHS, SNX27, RSAD2, APLN, HCCS, MAD1L1, KBTBD2, RHOJ, IFT122, BLOC1S1, TKTL2, MMGT1,
LTBP3, IL1R1, CCDC13, NAXE, TRAPPC4, METTL21C, MTBP, DENND1B, JUND, WDR59, DSG3, CCL4, GZMK, SPATC1, GLB1, DNALI1, IL20RA, MIA2, HGD, LRRCC1, RGN, RECQL5, LMF1, SPG7, COPS9,
POGLUT1, IL6ST, ANKRD55, CCDC82, EMB, AGA, TMEM263, SERPINI2, PFKFB1, B3GALNT2, VARS2, NSL1, KLHDC10, NEK4, GPR108, DBP, AIFM2, IRX1, LRRC18, RNASEH1, EPHB2, RECQL4, LPXN, PALS1, CAPRIN2,
FOXO4, CLCN5, ANKRD65, ALDH1A1, SPAG4, LOXL2, SPAG6, TRAM1L1, BET1L, DNPEP, PGR, NDUFB2, SLC25A13, ACSM5, SPTA1, TMEM126B, CREBRF, MAEA, OR5J2, TTI2, PARP4, TEX26, FAM8A1, LAMTOR2, SLC35E4,
NDST2, RHCG, LRRC39, TMC6, PTCHD3, SIN3A, G6PC3, TTC21A, CABLES1, KREMEN2, BLOC1S5, TEAD1, GNA13, STAT5A, BBS2, HOXC4, KCNJ14, PSMF1, CPT1A, SFXN4, MAGEE2, NKAIN3, GNRHR, CYB5R2, SLCO1B3,
CNOT2, UNCX, PRSS58, CHST3, ALOX12B, TRMT112, AGR3, OR51S1, CHEK2, EPHA1, WWTR1, EIF2B3, ARHGEF40, NAA50, RCAN3, PPARG, CFAP100, SFMBT2, LHX1, METTL4, SLC7A10, RNFT2, MARCHF3, DNAJC1, GAB2,
MYOF, H1-6, PRRG4, JHY, PTGES3L, IRX2, KCNJ12, PROX2, MRPS24, GPLD1, RAB4B, TNS2, WNT9A, STAP2, BATF, CHRNA1, TRPV6, PDIA4, LOC100130301, CTRB2, HOXD4, LMTK3, NCR1, TECTA, ITPR2,
ZNF175, LAT, GNG13, CFAP276, TSC22D4, MAFK, CYP26B1, ZNF606, TAAR9, MIS18BP1, STC2, AMPD2, GTF2H4, MRPL47, CYTL1, NUDT17, HMX3, KCNMB2, ACADL, NMRK2, RIMKLB, ATP7B, UBFD1, ANGPTL6, SPEM1,
ASB1, BCAM, TIMM8B, ELK4, AGBL1, TAF13, CA9, SLC7A13, CASQ1, EPHA8, F2R, DVL1, CWF19L2, LRPPRC, PRKAA1, PHAX, TRAF2, EDEM3, CASKIN1, DTL, TAX1BP3, RDM1, IL33, ESRP2, NFIC,
ABRAXAS2, CTSC, CHCHD4, PBLD, PALS2, MRAP2, NT5C2, DSG4, SLC16A6, RXFP2, TMC3, LRFN5, PRPF4, ZFP37, NIM1K, MPP4, ACKR3, BOD1L1, EPCIP, BTBD9, ENTPD3, SLC38A12, NAT9, SCN9A, GUCA2A,
ANGPT4, GRSF1, FEZ2, KIAA1614, GLB1L2, DCST1, KLHL42, DUSP12, MPL, ELOVL2, IFTAP, FRAT2, ATG2A, SMC2, MPHOSPH6, LOC100129361, PLCB4, RPL26, EML3, OR4C3, COL15A1, ARHGAP17, CLCN6, ZBBX, ELF4,
FBLN1, PTPRCAP, XTBD1, SFXN1, STK33, WHRN, EIF1B, GRAP, CROT, ZKSCAN2, RHBDD1, PDILT, SNIP1, KANK4, STRC, TULP1, ASPG, ADAM7, GPN1, CWC22, KHNYN, ATE1, MITD1, UBA2, LMNTD2,
FBN2, SPN, CUBN, ZNF593, GYS2, CYB561A3, IL12RB1, KICS2, DIO1, REN, OR51E1, FAM120B, PGM1, SLC25A33, TXNIP, NHEJ1, MASTL, DGCR2, DDX51, ATP6V1G1, ADPRHL1, OLIG3, GCA, EVPL, RPL6,
NRF1, UNC119B, GEMIN7, BANF2, GRB10, CYP4F22, MTSS1, DCAF5, CELSR1, CREBL2, ENPP5, UROS, ASTL, PIDD1, PRSS56, SLC27A2, DGKQ, GML, ICE2, MRPL55, CLASP2, ANXA10, TEKT1, WASHC3, ADAMTSL4,
CHPF, SUSD1, MSGN1, CRIPT, HSPA4L, NADK2, EBF2, HYCC2, KLF7, RUNX3, IDO1, PLEKHS1, GPAM, KRT27, HSPD1, ZMYM1, MPC1, KLK10, TTLL8, DOCK7, HERC6, LETMD1, CUL9, PNPLA7, HAL,
HMX1, LOC100129924, CXCR6, PHF1, ADH4, RNF19B, GLP1R, THADA, PRICKLE3, ELMOD3, CYSLTR1, KLF6, RBMS3, PPOX, ACY1, PPARD, CAVIN1, PYGM, C4orf50, ADCY7, ZCWPW2, HES7, SLC35G2, C15orf61, FZD9,
CFAP141, RORA, TRIM72, UBE2L6, C19orf18, SLC19A3, RNF152, PHLDB2, UBE2R2, TRPV1, SPINK5, DRG2, LOC100652824, KLRD1, TLX1, PNKD, SPAG9, SMAD5, CDNF, CCL28, ARL9, MPP1, TYW1, PUS7L, LRRC75B,
SNX6, DCAF6, URB2, TMEM256, FAM221A, DNAJB7, DAZ2, TBC1D31, CCR2, GAS6, BEND6, PTH1R, CIITA, SRPK3, ILDR1, ELOVL1, MRPL22, ARMH1, INTS12, OR1S1, PSD4, FBXO10, ORC3, MTA3, PEPD,
IL4R, BPIFC, GREB1, PKP2, COQ6, GCK, SEC16B, IFT46, TAGLN2, SEPTIN3, FGF9, RPS8, OOEP, COMMD8, SLC30A7, MPI, CARMIL3, RUNX1, ALPL, PARD6A, IL7R, HOXC9, KCNN4, DBX1, CCDC146,
ASGR2, CTNNA1, MYLK3, AGMAT, DIP2C, ATL3, ALDOC, TPCN1, TDP2, MYO6, CCT8, ALDOB, CDKL4, MRPS10, INPP5E, ATP4A, RAVER1, COL8A1, TXLNA, PLG, SPRY3, OSBPL1A, ZNF622, IL7, WFDC9,
RLN3, ADGRG4, RAD21, NDUFAF3, C2CD2, NENF, NMNAT2, PRR32, PYROXD2, RRAGB, ST8SIA4, SCAMP1, ZFX, NDUFS6, USP10, MB21D2, RAMAC, RXRB, ABTB1, UGDH, PRSS35, LIPM, DAP, AKR7A2, EDNRA,
SQLE, MCUR1, MIF, HIGD1C, CCDC92, ATP13A4, KCNMB3, ETFA, NUDT12, SLC6A18, CEP162, CFAP45, LGI4, PTPMT1, CEP192, IQUB, LRRC69, AS3MT, CECR2, DIS3, ZNF35, OR52B4, ESPNL, ACE, AKAP12,
TGM5, YIF1B, PITX2, AKR1E2, LY6D, COPRS, WDR89, QNG1, AK4, TRAF3IP2, S100A13, AP5Z1, CD40, NEU4, GAL3ST4, NDUFS8, NEK1, TEX47, MAT1A, GOLPH3L, LOC100505767, MMAA, DUS2, GSS, GJD4,
PTRHD1
